negative regulation of unidimensional cell growth
Arabidopsis thaliana, Gene Ontology annotations

Any process that stops, prevents, or reduces the frequency, rate or extent of unidimensional cell growth, the process in which a cell irreversibly increases in size in one [spatial] dimension or along one axis.

Identifier: GO:0051511
Synonyms: down regulation of unidimensional cell growth; down-regulation of unidimensional cell growth; downregulation of unidimensional cell growth
Parent terms: is a negative regulation of cell morphogenesis; is a negative regulation of cell growth; is a negative regulation of developmental growth; is a regulation of unidimensional cell growth
Regulates: negatively regulates unidimensional cell growth
Aspect: biological process
Evidence codes: IMP mutant phenotype

Genes annotated directly (4):
- AT2G41800 (imidazolonepropionase (Protein of unknown function, DUF642)): acts upstream of or within, IMP PMID:27968989
- PCAP1 (plasma-membrane associated cation-binding protein 1): acts upstream of or within, IMP PMID:22209764 | involved in, IMP PMID:22209764
- AT1G66810 (Zinc finger C-x8-C-x5-C-x3-H type family protein): acts upstream of or within, IMP PMID:25228083
- AT3G23090 (TPX2 (targeting protein for Xklp2) protein family): acts upstream of or within, IMP PMID:23653471
